GO term: G protein-coupled glutamate receptor binding
Species: Sus scrofa
Database: Gene Ontology annotations
Description: Binding to a G protein-coupled glutamate receptor (a metabotropic glutamate receptor).
Identifier: GO:0035256
Synonyms: G-protein coupled glutamate receptor binding; metabotropic glutamate receptor binding
Parent terms: is a G protein-coupled receptor binding; is a glutamate receptor binding
Aspect: molecular function
Evidence codes: IBA biological aspect of ancestor; IEA electronic annotation

Genes annotated directly (3):
- HOMER1 (homer scaffold protein 1): enables, IEA
- HOMER2 (homer scaffold protein 2): enables, IEA; IBA
- HOMER3 (homer scaffold protein 3): enables, IEA; IBA
